Gene set: reticulocyte
Species: Homo sapiens
Database: Harmonizome dataset TISSUES Text-mining Tissue Protein Expression Evidence Scores
Description: An immature red blood cell that appears especially during regeneration of lost blood and has a fine basophilic reticulum formed of ribosomal remains. (BRENDA Tissue and Enzyme Source Ontology, BTO_0001173)
Set type: tissue
Association: protein-tissue associations from automated text-mining of biomedical literature
Measurement: association by text-mining

Genes (493):
TF, TFRC, FTL, EIF2S1, FTH1, EPO, HBB, HP, EIF4B, HPR, EIF2AK1, SP6, EIF5, HSP90AA1, EEF2, PKLR, PIGA, HBG2, RET, EIF2S2, PKM, G6PD, EIF4E, EIF4G1, EIF1AX,
HK1, HBA1, HBA2, HSPA4, EIF1AY, CSN1S1, CYGB, DNAJB1, ALB, UBE2O, ANK1, PTBP1, RNASEH2A, UBE2S, HAMP, SEC23B, SPTB, EPB41, LOX, HSPA8, SCN2A, PPID, PABPC1, UBE2H, PFKM,
CD59, OTC, EEF1A1, ICAM4, UBE2K, SIRPA, UBE2D2, EIF4H, ALOX15, FECH, NR3C1, FKBP4, HBE1, RHD, RHCE, GOT1, EPOR, IL3, ALAS2, AGO1, GOT2, CD34, CDC37, EEF2K, HBD,
LYZ, SNORA29, PPP1R2, CSNK2A1, BPGM, ELF2, KRT84, ODC1, CSF2, DMGDH, THPO, GPI, TARS2, ALAS1, DNAH8, RNASEL, CRP, MGAM, HBM, CYB5A, AHSP, EIF5A, DHFR, ENGASE, SSB,
DNAJA1, EIF4A2, PAPSS1, STIP1, CALM3, CALM2, CALM1, ALPG, ALPL, ALPP, ACKR1, RNASE1, ALAD, POLR3GL, LATS1, ALOX5, CD55, YRDC, QTRT2, ADD2, CP, DMTN, ACTG1, NT5E, PPP1R8,
RNH1, RPS6, VARS1, KLF1, SCARB2, CD36, FABP9, H2AC7, H2AC14, H2AC12, H2AJ, TSFM, MACROH2A2, UBA1, H2AC17, H2AB2, H2AB1, H2AZ2, H2AC11, SH2D3C, H2AC4, H2AC8, ITPRID2, SCARB1, GAPDH,
ACTB, DECR1, TSPYL1, MACROH2A1, HNRNPK, GSR, EIF5B, TAAR8, PGD, LALBA, ALOX12, INS, EIF2AK2, GYPC, PAK2, ELN, QTRT1, ABCB10, ACSL6, OAZ1, BTNL2, RHAG, CD2, HMBS, EIF1,
GYPE, RAP2A, TPMT, CCT8, ADA, MPP1, USP5, CAT, QARS, LMAN1, GSTA3, GSTA2, GSTA4, GYPA, SH3BGRL2, GSTA1, SRC, OAZ2, F2, TRIM58, EEF1A1P6, TP53, DNAJA2, SERPINB6, HSPBP1,
NAAA, PSMD4, SH2D3A, UBE2A, KRT83, ANG, ITGA4, UQCRFS1, UBE2D4, PCBP2, GASK1B, SLC11A2, ANK2, PHC3, GPX4, LPO, UBE2G1, GPX1, UBE2E1, UBE2T, BCL11A, GPX5, TMOD1, BCAM, AK1,
TRIM37, AHSA1, LMNB2, ACAA1, LDHA, CSF3, SOD2, UBE2E3, TARS1, TUBA1A, HBZ, BNIP3L, HBS1L, STOM, AARS1, TRHDE, YJU2B, SLC12A7, HFE, DCPS, CD47, VCAM1, CCT5, CD4, PGK1,
UBC, AHR, ACHE, FKBP5, EIF3G, CYB5R3, SLC4A1, COL1A2, RPS27A, OGT, RPIA, CR1, EEFSEC, IL6, NR3C2, CS, CRYL1, SPR, CSN2, UBB, SLC12A6, IDH3G, XPO7, LIN37, HIVEP3,
RHOBTB2, MDH1, ARID1B, PPA1, HBQ1, UBE2G2, IDH3A, PGM2L1, IFNB1, EXOSC4, KEL, SMG6, UBE2L3, UBE2E2, NT5C3A, CDC34, IDH3B, MNT, CA1, CANX, SAG, POLDIP3, GLB1, FMR1, CUL3,
YBX1, DLL1, CUL2, ATG7, TERT, RAP2C, SPMAP2, EIF2AK4, HSPD1, BLOC1S6, F3, MDH2, TNF, CRLS1, HNRNPC, TAT, BSG, UROS, SECISBP2, FDX1, FN1, PEX10, CSH2, CCNB2, PTH,
METAP1, GTPBP6, PGR, IGHV3-30, GMPR, LTF, ACAA2, UBE2I, GGT1, HOOK3, ADD3, ADCY6, RARS1, ADCY4, POLQ, TDO2, THRB, ABTB1, UBE3A, TWF2, TPM1, BRWD1, LUC7L3, ADCY7, SERPINC1,
ABCB8, AKR1C2, GSS, MMS19, ALOX15B, UBE2C, HRAS, JAK2, VWCE, CSH1, SERPINB1, ERMAP, RALB, ZNF79, ADCY5, HARS1, BHMT2, APEH, HRC, CLEC11A, MIP, ACO1, ADD1, EIF2B5, UNG,
GMPR2, GNAI1, RSF1, HNRNPDL, UCHL3, CRYGS, ADCY1, ADCY9, ADCY3, SLC9A1, CEACAM8, RNASET2, RPS25, TUFM, TXN, TST, TMEM53, NOP10, CRYAA, OLR1, ZHX2, RPL14, CCNH, HK2, TG,
DYRK3, SSR1, CYP2B6, CFTR, UBE2N, ASPN, CRYGB, EXOC6, SLC2A1, PIH2, LDHC, ADCY10, TYMS, CCT6A, TPI1, BCHE, ABCE1, DCP2, NXT1, BCL2L1, EIF4A3, SNRPA, GUSB, DNASE1, AGXT,
OSTN, ADCY8, LIG1, CSDE1, RALA, SNRNP40, AK2, RPS10, UBE2M, AP1M2, RNF31, IGF1, EIF2B2, PLEKHM3, NTPCR, UBA3, H2AC20, GPHB5, H2AC18, H2AC19, SULT1A4, SCP2, PTS, ERVW-1, IMMT,
RIC8A, NQO1, ATG5, AP2M1, UNC45B, PAIP2, ARAP2, RASA3, CPS1, NOTO, FAH, CDSN, MKNK2, ENO2, SORD, HPX, CTRL, GSTO2, PDCL3, CRYGC, ITGB3, SEC23A, EARS2, SELENOS, NHP2,
FLT3, CARM1, EIF4EBP1, CMPK1, GBA2, EXOC5, GATA1, HCCAT5, GSTM1, DDX19B, CD79A, SUDS3, CSNK2B, BBS2, SRI, ABO, LARS1, RAD23A
